Organism: Mus musculus
Source: miEAA, miRWalk GO mature

microRNAs (7):
- mmu-miR-124-3p
- mmu-miR-136-5p
- mmu-miR-223-3p
- mmu-miR-26a-5p
- mmu-miR-301b-3p
- mmu-miR-30e-5p
- mmu-miR-425-5p

microRNA set: GO0000795 synaptonemal complex
